Organism: Homo sapiens
Source: ChEA3 tissue library, circulatory
Content: genes co-expressed with the factor in samples of this tissue

Co-expressed genes (300):
SLCO2A1, KCTD12, ACKR4, AQP5, PIK3C2B, EPAS1, GATA3, ZNF467, RUNX1T1, RTN4RL1, APLNR, DLL1, EMCN, WWTR1, GPR146, GDF3, NREP, RPL29P3, DEGS2, NR2F2, RP11-183G22.1, AR, RPL13P12, PLSCR4, RP11-475C16.1,
LINGO1, ADGRL1, ZMAT3, SERPINH1P1, TSPAN5, GJA4, ADAMTS18, LEPR, RALGAPA2, RPS15AP5, EEF1A1P22, MYRIP, TRIM5, BGN, ELK3, BCAM, RPSAP45, GDPD5, ASS1P11, NPR1, ADGRA2, LDB2, AQP1, AC016894.1, PLTP,
GRIK5, CEP68, NPPC, EEF1A1P24, CMBL, RAMP2, RPL29P12, GS1-184P14.2, RP11-159H3.1, EEF1A1P29, CROT, CLEC3B, HOXA10-HOXA9, EEF1A1P13, ZBED3, MAGEH1, TFPI, RP11-553P9.1, EEF1A1P33, RFK, RPL9P7, AP000281.1, TSPAN18, HIP1, PIK3R3,
ST3GAL2, BRD3, ZNF362, CALCRL, PRICKLE1, CYYR1, SLC40A1, ZKSCAN1, TLE3, USP51, NHSL2, SULF1, RPL7P26, RASSF9, RP11-10D7.5, RNASE1, SNX22, MIMS3P, NYNRIN, MAN1C1, RPS3AP43, FLI1, RPSAP55, FAM78A, HOXA5,
HS6ST1P1, MKNK2, PCMTD1, CPXM1, AC107983.4, EBF4, RPS4XP22, AGBL5, VGLL4, PDE9A, RPL5P18, NFIC, ALDH1A2, RPL21P75, YTHDC2, CPNE5, ARHGAP28, STOM, TMCC3, RPL36A-HNRNPH2, RPL10P1, C17orf58, LDLRAD3, AC111200.7, RP11-144C15.2,
RP4-706A16.3, EEF1A1P4, WDR45BP1, ACTN4P1, RP11-574K11.31, RP11-439L8.2, RPL17P26, LIX1L, BANF1P3, FOXC1, TTC28, RP11-435I10.4, EEF1A1P12, ST8SIA6, RP11-745A24.2, RPL5P5, PCDH17, GAL3ST3, HOXA11, GIPC2, KLHL13, GFOD1, FOXC2, GRAMD1B, JPH4,
RPL5P27, PROCR, C1orf226, RPL5P9, CCNI, C5orf24, RP11-7D5.2, AHCYL2, RP11-219G10.1, INO80B-WBP1, HAPLN3, SLC30A3, PRCP, RPS26P31, SERTAD4, RPL12P15, KLHL4, PCDHB7, SLC44A5, SOX4, BTBD7, PLXNA4, ZNF521, JCAD, RP11-296A18.5,
MMP28, RPL29P7, RP11-468E2.2, RPL23AP63, RP5-1057J7.1, FXYD6, JPH3, TSPYL3, CSNK1A1L, ACTG1P12, EEF1A1P19, PDCD4, LRRC4, NKAIN2, MAFB, MANSC1, EEF1A1P38, NUS1P2, LPCAT2, RPL7P11, ACKR3, ZNF711, POTEF, EEF1A1P17, PBX2,
EIF3F, RP11-24H1.1, RP4-595K12.1, APOBEC1, THSD1, PHKG1, HNRNPA1P34, GUCY1A1, RPL21P9, NFIB, SLC5A2, HNRNPA3P7, ADGRG6, MATN2, RP11-286H14.4, HSPA2, NRG1, DYRK1B, SLC35E2B, AC073072.7, CTC-260F20.3, RP1-292B18.1, RPS2P35, CRTAC1, SLC6A6,
CYP4X1, PPM1D, BTF3P12, PCDHGB7, RPL13P, RPS10P28, CPE, MID2, RAPGEF5, RBP1, CNN2P4, RP11-342F17.1, PABPC1P10, RPS6KA2, ACE, AIF1L, RP11-564A8.4, RP11-680G24.4, RPL7AP34, RP11-112J1.1, PHC1, ANGPTL5, RP11-188I24.1, RP11-104D3.2, MMP15,
EIF4BP7, RPL21P4, NXN, EPHB4, ZNF608, ZNF561, SELENON, CAVIN2, NFATC1, RPL7P19, CPLX1, ALDH3A1, EIF3CL, TPT1P5, RP11-326E7.1, VWFP1, B3GNT3, AHDC1, EEF1A1P9, SNX19P3, RAB30, ATP5F1AP2, MAPRE2, CIC, IL11RA,
MDK, EFCC1, COL23A1, MMP24, HNRNPA1P12, ITLN1, TMC7, SLC5A10, DYNC1I1, OLFML2A, RASSF10, ITGB4, UBE2R2, WWC3, OR5AK4P, CIMAP3, LAP3P2, RPL7P47, NID1, BRD4, TSPAN11, CMIP, RPL10AP6, REC8, HS3ST1

Transcription factor: ZNF423 (zinc finger protein 423)
